Phenotype: Candida esophagitis
Species: Homo sapiens
Database: Human Phenotype Ontology gene annotations
Description: Candida infections of the esophagus are considered opportunistic infections and are seen most commonly in immunosuppressed patients, the most common symptoms being dysphagia, odynophagia, and retrosternal pain.
Identifier: HP:0033351
Synonyms: Esophageal candidiasis
Parent terms: is a Opportunistic fungal infection; is a Esophagitis

Genes with this phenotype in their diseases (5):
- IL17RC (interleukin 17 receptor C): candidiasis, familial, 9 (OMIM:616445, 1/3)
- PIK3CD (phosphatidylinositol-4,5-bisphosphate 3-kinase catalytic subunit delta): immunodeficiency 14b, autosomal recessive (OMIM:619281, 1/1)
- RNF31 (ring finger protein 31): immunodeficiency 115 with autoinflammation (OMIM:620632, 1/2)
- STAT3 (signal transducer and activator of transcription 3): hyper-IgE recurrent infection syndrome 1, autosomal dominant (OMIM:147060, 4/70)
- TGFB1 (transforming growth factor beta 1): inflammatory bowel disease, immunodeficiency, and encephalopathy (OMIM:618213, 1/3)
